MSappap
Caenorhabditis elegans, Alliance of Genome Resources curated wild-type expression

embryonic cell

Identifier: WBbt:0006249
Parent terms: is a embryonic cell

Genes expressed here (3):
- hlh-2 (Helix-loop-helix protein hlh-2): (Nematoda Life Stage, immunohistochemistry) PMID:9187144
- elt-6 (Transcription factor elt-6): (Nematoda Life Stage, in situ reporter) PMID:11532911
- egl-18 (Putative transcription factor egl-18): (Nematoda Life Stage, in situ reporter) PMID:11532911
